RNU12-2P (Homo sapiens): relations recorded in curated interaction databases

RNU12-2P interacts with RNPC3 (BIND) [PMID 16096647].